Organism: Gallus gallus
Source: Gene Ontology annotations
Aspect: molecular function
Evidence codes: IEA electronic annotation

Genes annotated directly: enables, IEA (17):
- CAMSAP1
- DYNC1I1 (dynein cytoplasmic 1 intermediate chain 1)
- ANK2 (ankyrin 2)
- CAMSAP2
- DMTN (dematin actin binding protein)
- PTPRN (protein tyrosine phosphatase, receptor type N)
- MYO7A (myosin VIIA)
- SPTAN1
- ANK1 (ankyrin 1)
- SLC26A5 (solute carrier family 26 member 5)
- EPB41L2 (erythrocyte membrane protein band 4.1 like 2)
- PTPRC (protein tyrosine phosphatase, receptor type C)
- MYO10 (myosin X)
- USH1C (USH1 protein network component harmonin)
- DCTN2 (dynactin subunit 2)
- ADD2 (adducin 2)
- USH1G (USH1 protein network component sans)

GO term: spectrin binding
Binding to spectrin, a protein that is the major constituent of the erythrocyte cytoskeletal network. It associates with band 4.1 (see band protein) and actin to form the cytoskeletal superstructure of the erythrocyte plasma membrane. It is composed of nonhomologous chains, alpha and beta, which aggregate side-to-side in an antiparallel fashion to form dimers, tetramers, and higher polymers.
Identifier: GO:0030507
Parent terms: is a cytoskeletal protein binding; is a protein-containing complex binding
